# PMC3145766-pone.0022856.s007.xlsx-Down-reg-overrep-bp-BINGO-Unnamed 102

Organism: Homo sapiens
Source: Enrichr library Rummagene signatures
Set type: gene sets mined from supplementary tables of open-access papers
Resource: https://rummagene.com/

Labelled down (10):
- NUP54 (nucleoporin 54)
- RAD51 (RAD51 recombinase)
- PSMB8 (proteasome 20S subunit beta 8)
- XRCC6 (X-ray repair cross complementing 6)
- SLF1 (SMC5/6 complex localization factor 1)
- TACSTD2 (tumor associated calcium signal transducer 2)
- SERPINB7 (serpin family B member 7)
- DHCR7 (7-dehydrocholesterol reductase)
- EXOSC6 (exosome component 6)
- NHERF1 (NHERF family PDZ scaffold protein 1)

Study: PMC3145766
